Gene list: PMC6317729-NIHMS1512133-supplement-3.xlsx-Fig 7C- Up In Prog-Device-Name
Species: Homo sapiens
Database: Enrichr library Rummagene signatures
Study: PMC6317729
Set type: gene sets mined from supplementary tables of open-access papers
Resource: https://rummagene.com/

Labelled up (1347):
TERT, EDNRB, SHBG, GH1, KCNA3, CHGA, ACP3, KL, WNT5A, EDN3, GNA15, SCD, CTRL, MGLL, BTG2, BMPR2, CDK2, PSAP, CTTN, POR, YWHAZ, OCLN, CDX1, GRIN2B, DMPK,
HPGDS, EEF2, C5AR1, GCK, GSN, LDB1, PAX5, GLI1, ATM, ODC1, BNIP3, FOXE1, RHOC, CDC34, RPL36, ESAM, DROSHA, LRP1, IGF2R, UBE2C, F2RL1, CDC37, RELA, RPL37AP8, CLDN5,
BTBD7, TNNI3, TIE1, FOXP3, PGM1, PREX1, PPARG, BIRC5, ATP2A2, LAMC2, ABTB1, RRM2, PRSS23, NCOA1, IAPP, HTR2A, WNT6, PYCARD, RB1, APCS, FGF10, TRH, PTN, ANXA3, EML2,
MRE11, VCP, LOX, SNAP23, VASP, SP1, PSTPIP1, MSX1, NOS1, ITGB4, MARCKS, EIF3H, PRL, DPP8, ABCA1, ITGAV, MYCN, NELL1, ZBTB16, ETS2, NRN1, RUNX1, ATF4, TIMP1, CFTR,
GHRH, YES1, SLC6A6, GNA11, RPL37A, IGFBP1, ICMT, GMNN, RAP1A, NSUN2, YBX3, RUNX2, HABP2, WNT10B, IARS1, DNM1L, USP7, PDE6A, TMPRSS6, TP53, GRHPR, MYBBP1A, SLC11A1, S1PR2, CBX3,
SAT1, ADH1C, PIK3CA, UBTF, MECOM, RPS6KB1, NTF3, CXCR4, NES, NKX2-1, PORCN, PRKCG, TREH, LARS2, HSPD1, FLOT1, NR1H4, MMP3, WNT1, GNAQ, NGFR, MMP9, ASAH1, NFKBIA, RAMP2,
PTGER4, PAX8, CREG1, GABARAPL3, DDR2, MYD88, HTRA1, ACAD8, MCM2, RNF34, LTBP1, KRT5, FGF7, PRNP, EDNRA, APEX1, CIDEC, IFITM2, GBA1, ENC1, ACACA, FGFR1, AMBP, AGO1, GREM1,
PSME1, FRAS1, FOXG1, PRSS8, RERG, CDC42, RPL27, E2F3, SGK1, P2RX4, PSMD10, PIGT, WNT11, EIF5A, PQBP1, TRPM2, E2F1, PRG2, ENTPD1, NR3C2, CTSL, ADORA2A, CD34, NHERF1, HDGF,
TXN, EEF1A2, GBP3, REXO2, XIAP, REST, ZFX, IGF1R, SEMA7A, CASP3, CCN2, VWF, ABCG2, C3AR1, PRKD1, AOC1, DGAT2, PRTN3, TBX18, AMD1, IL6, UCN, RPL29, SLC25A5, TLR4,
SLC31A2, ZIC2, RAB13, RBBP7, APOA1, FGF4, ALB, FOSL1, MMP16, NFYA, PTPN6, APLN, CTSB, USP41P, FOSB, PTGDR, BCL6, VCAM1, SP7, HOXB7, ARHGDIA, HSPA4, VEGFC, HAS2, ESRRA,
BCAR1, MYB, CRHR2, PLD1, RIPK3, SLIT2, ADORA2B, SLC39A4, GDNF, ONECUT1, F12, ENDOU, MYOG, KDM1A, SPAM1, APC, ODAM, BMI1, NT5E, TSNAX, NTS, LIMA1, AMACR, TGFBR1, WASF1,
GMFB, CCNB1, DOLPP1, TGFB1, NCF1, AKR1B10, MKRN1, JAG1, TEK, AGTR1, SWAP70, GLIS2, VEGFD, ANGPTL2, ACE2, S100A8, KLF2, GGNBP2, PAX6, LYN, MYOD1, RORC, PRKRA, NOTCH1, HDAC1,
CAT, CASP1, PPIA, F3, MRC1, SHC1, LAMP1, RACK1, PLCG1, IGFBP2, SALL4, ISL1, ERBB3, LMO4, ADM, DICER1, CDK8, SMO, TRPC3, KLKB1, LEPR, LPAR1, TNF, PEA15, ARF1,
CHEK1, RPS19, COL2A1, RPL22, WNT7A, TIPIN, PTP4A3, PYGL, ITGA2B, PTGS1, F2RL3, FOXM1, WDR36, SP3, URI1, FHL2, CDH1, KPNA2, TACR1, POLG, MMP14, KLF4, DNMT1, EREG, CFL1,
CD40, ETF1, AKR1C3, PAX3, GPAA1, PTPN13, AQP1, INSIG2, IRS4, ADAMTS1, MED1, FBLN5, RAD52, LGALS3, AVP, JAK2, CRK, CLEC3B, SMAD3, GBP2, PRKCQ, NEK6, PAF1, MAPK1, ATF3,
MAT1A, SGPP1, BSG, HNF4A, NOTCH3, FOXO4, ALDH1A3, EZR, ERBB2, DPP9, DDX3X, PARP10, FDX1, GPD2, TPM2, LIMD1, PLA2G1B, SFTPA1, CLASRP, NR4A1, B4GALT1, MAP2, CTNNA1, DTYMK, MKRN4P,
PGM2, JAK1, CD40LG, F11R, KMT2A, BMP4, COL10A1, CNEP1R1, GJB1, DPP4, KRT14, CTSG, ANXA1, MMP2, TPM1, EPX, CLDN1, VTN, CLDN4, SHB, DCN, AURKB, YARS1, ITGB3, F2R,
MMEL1, VAV1, SLC12A2, MITF, ARID4B, NODAL, GATA3, CIRBP, ARNT, FSTL1, NDRG3, SDHD, HES1, CD28, NPPC, FURIN, MSTN, FGF1, GJA1, POLR2A, PROC, SCGN, ST8SIA1, ATP1A1, LPIN1,
SPRY4, BMP6, PDE2A, GDF6, BMP7, GCG, ETS1, SERPINA1, ADRB3, PDPK1, EGR2, MALT1, SOX6, CASP2, KIT, SMARCA4, EDN1, PPP1R13B, CDKN1B, CALCA, DDB1, TNFSF11, SOX9, BDNF, FGF8,
GRP, MAP2K1, HSPB1, TRPC1, PLCB3, PIK3CG, IL1B, AXL, EFEMP2, ROCK2, YBX1, CAST, STEAP1, FAP, RECQL4, KITLG, STAT3, VCAN, CYP4A11, GPR55, PRKCI, MSRA, TRPV1, PDCD6, LPAR6,
ADIPOQ, AGTR2, ZEB1, STEAP4, EIF5AL1, SH2B2, CIT, C1QBP, COPS8, KLF8, PARP1, TGFA, KLK1, GDF9, CXADR, ADRB2, AHR, MAPK14, ERG, TNFRSF11A, LMNA, CELA1, TBP, TFPI2, TMSB4X,
PGR, CDK1, PHOX2B, KEAP1, GHR, DAB2IP, CLU, STMN1, PSAT1, GDF7, SPARC, BAX, IGFBP4, DDAH1, HAVCR1, GATA1, CDH5, EBAG9, GPT, MAPK8, DPYSL2, IDH2, VIM, CHIT1, APOE,
CAV1, NRF1, SS18, JUNB, CD44, RGMB, CD276, CLDN7, CLDN16, UBE3A, GDF5, SYNPO, STMN2, CPB2, CDK4, HPSE, CAPN1, COL17A1, NR5A2, GAPDH, SOX5, CTSK, GADD45G, PGK1, WRN,
MKRN3, PPM1A, S1PR3, FGFR2, REV3L, CBL, CREB1, IRS1, LRRN1, YWHAQ, RXRA, SIGIRR, ABCB1, M6PR, HIPK3, CYP19A1, PRKCB, CDC25B, HSPA9, LRP5, ANXA6, LZTS1, GDF15, RICTOR, AIMP2,
INO80C, KDM4C, NPR2, DRD2, ITGB2, AGT, SULF2, NR1H2, RPSA2, PYY, BRAF, PIAS4, ANXA4, CD36, PLEC, TLR2, KRIT1, ITGB1, ENGASE, PTMA, NIFK, ECE1, PDE7A, STK25, CYSLTR1,
PAPPA, HDAC4, RPTOR, DUSP1, USP18, ID2, TAC3, PAX2, THBS1, PTGDS, C1S, LYZ, CTSD, DPH1, SLC2A1, PC, GNRH1, PHLPP1, MLANA, SERPINF1, LIPA, BRCA2, AZIN1, PSEN1, ADAM22,
PDE4A, PAQR3, PBX1, KCNH2, GRIN2C, MEN1, NCAM1, FOXA2, PPARA, EPO, NAMPT, SLC25A4, TBL1XR1, SFTPA2, NAA15, FASLG, POU2F1, PTPRD, RET, FBXO5, IFNAR1, PLAT, BRCA1, RPL28, SNCG,
EDN2, NECTIN2, AHSG, SOX11, SHROOM3, MAPRE1, WT1, ATP6V0C, NRG1, CEBPB, UBQLN1, MDH1, FERMT2, CTSV, DGCR8, TRMT5, TGFBR2, BTC, G6PD, CHD6, DUSP12, SPHK2, ANGPT1, IRF2, NLRP3,
BDKRB2, TSC2, AR, SHH, EIF2AK2, FBLN1, PIM1, TRHR, PECAM1, MST1L, TBXA2R, NEDD4, IL11, PDE4D, AMH, PTEN, HHEX, NSMCE2, MST1, CDH11, PPARD, APP, MMP13, SPINT1, ADAMTS10,
HOXA9, KDM6B, MXI1, LGR4, HSPA2, NOP53, CKMT1A, MTOR, SOD2, XRCC6, NCF1B, TNFRSF11B, PRDM1, POU4F2, MAPK3, ITGA1, SDHB, CYC1, GABARAPL1, MPO, SETD2, DYNLT1, APOM, CD4, HGF,
CSHL1, NCF1C, NEU1, SERPINB1, FN1, F10, POU4F1, RPL34, PXN, SEMA3A, EGFR, PRMT1, CXCL10, CD151, BIN1, GDPD2, TUBG1, HMGCR, MET, WFDC1, CLIP1, DNAJC2, SST, HSPA5, TIMM17A,
INSM1, PIK3C3, ANXA2P2, SH2D2A, CDH2, SELENOP, MYF5, TRPC6, ADAM12, GAST, STAT5B, MPL, OLFM3, CDKN1A, PID1, TIMP3, EPAS1, CCNA2, HSPA1A, PTGS2, SLC20A2, MCAM, LGR5, BMP2, IGF1,
PPP2CA, SPATA4, ST14, HNRNPA2B1, DKK1, F13A1, LAMP2, SFRP1, SNCA, PCNA, TRIM29, MYLK, PROM1, NDRG1, LDLR, CNPY2, RPL23, XYLB, JAM3, VCL, HYAL1, RAC1, SHMT1, STAT1, CRP,
HRH1, H6PD, ACER1, AKR1C2, TGFB2, P4HB, PTDSS1, CST3, SSTR2, TP73, BAG1, RBPMS2, GNAS, RECQL5, EIF4E, EGR1, TSN, SUPT4H1, GPC3, ILK, LEFTY1, CCL5, ARG2, DES, RPS4X,
GABARAP, FYN, INS, CYP4A22, CD274, HIF1A, CDC20, TFCP2L1, EFNA1, GNAZ, PTPN11, GLUL, SURF6, PRMT5, TJP1, FOXA1, NR1I3, AKR1B15, TXNIP, MMP11, KRT12, AKAP12, GPI, PPM1D, STEAP1B,
SNF8, PTPRN2, MAP2K6, GJB2, CRYAB, VIP, BCL2L1, JAK3, PTPRH, SERPINE1, SRF, CSH1, STIL, HRAS, MIF, KDR, GSR, AOX1, CAPN3, ADAM33, CTBP1, PITX1, FGF9, CALCRL, PDGFA,
ALCAM, NFATC2, GAL, COQ8A, SRC, FRG1, LIF, ESR1, MYH11, BGN, YPEL5, PPAT, ADH1B, C4B_2, LDHA, ACD, MYH10, CEP135, PTPRB, EEF1A1, NGF, CASP8, XDH, ANTXR1, PRF1,
GIPC1, CCN1, SLC6A4, SLC12A6, PITPNA, ARHGEF2, RFTN1, PER3, GNL3, TRPV4, HAO1, RARB, NAA10, PRKCH, PDGFRB, TYMP, GIT1, KCNN4, XRCC5, NOP2, PTHLH, FOXO1, CADM3, SLC5A1, PTBP1,
MFGE8, PTK2, RAD51, SLC15A1, ACTB, PNOC, BTG1, MAP3K2, ARG1, IL13RA2, CRH, ETV1, PTGER3, PRKCD, EGLN1, TACC2, ALOX15B, TF, RASD1, WNT3A, PTCH1, EIF1, TDG, XRCC3, ESM1,
RHOA, HMGB1, AQP4, ADAM10, FSCN1, NUPR1, AKR1C1, REL, TGFB1I1, CNR2, IGFBP5, NRP1, FLT3LG, NTRK2, CRHR1, RNF20, BHLHA15, PDCD10, NCSTN, PYY3, PDE1B, GSK3A, PDGFB, SOCS1, LIN28A,
EDA, DDB2, UTS2, GCLC, COG3, GSK3B, AGO2, HDAC7, NOG, CYCS, SMARCA2, NPPB, PTPN1, FLT1, RPL24, AKT1, FOXC1, HSD11B1, SNAI2, UCP2, MDM2, EXO1, COL3A1, NPY5R, NR3C1,
STK4, CEBPA, NTN1, COL18A1, IKBKB, S1PR1, PER2, MAT2A, LEP, KLF15, TNFRSF1A, RAD17, ADH1A, CDH13, CLIP2, PRDX6, KLF9, HES5, TNC, HTR1A, ECM1, MUC1, SLC29A1, ESR2, ELAVL1,
PMP22, AREG, SMAD6, IL17C, HMOX1, SMAD4, PSMC3, TBX5, PPARGC1A, SDC1, MAPKAPK2, CDC25C, ITGA3, FREM1, ANPEP, CCND1, SMOX, GLO1, XBP1, INHBA, RASGRP2, TKT, HBEGF, CXCL12, IFITM3,
PRDX1, PLA2G6, SMAD2, PROX1, RTN4, RXRG, TACR3, IGF2, DAG1, NPY, PDF, PIAS1, PRKCA, MMP7, HDAC3, PRKCZ, POSTN, ANXA2, PIN1, HDAC2, PTAFR, CYLD, L1CAM, ACOT8, CCNE1,
MC2R, SERPINB5, HMGN1, FA2H, MMP21, RXFP1, NKX2-2, CHEK2, EIF5B, A2M, CTDNEP1, FLI1, CYBB, AMELY, CTSH, HMGA2, RAD54B, SNAI1, CASP6, NCOA3, ABCC4, GATA6, IRF1, MMP8, CTNND1,
ACHE, GADD45B, LINC02210-CRHR1, GPD1, ROBO4, NOTCH4, GBP1, WRNIP1, PGF, VDR, DPYD, POU3F1, EEF1A1P5, COMP, ACTA2, SDHC, TNFRSF12A, TWIST1, VASH1, SH3KBP1, MPC2, YY1, HS6ST1, C3, FOS,
TSHR, FGF2, PTGER2, AQP2, MYF6, JUP, GH2, ITGA2, ADAM17, KIF2C, SMAD1, AURKA, PTX3, RUNX3, CDX2, MS4A1, CTSS, C4A, MMP19, EHMT2, EPHA2, CDK5, UBE2D3, TGFBI, CD53,
UHRF1, SLPI, SARM1, WNT7B, ZNF217, EPHB4, CALR, COMMD3-BMI1, TOR1A, GZMA, ATXN3, UCP1, PDE5A, DOK1, CKMT1B, PTGES, HRH2, TNKS, CDK6, BID, RIPK4, ARF6, AKR1C4, MYCBP2, ELOC,
TIAM1, ACOX1, PDGFD, THBS2, THBD, SLC40A1, HHIP, MID2, TP53INP1, NCOR1, RELB, HSF1, CDH3, INSR, CXCL11, TTLL5, LATS1, MUL1, ADRA1A, ASCL1, IRF6, BARX2, TSC1, NCOR2, LZTS2,
SLC4A7, SEMA3B, F2, AMELX, RPL12, CSH2, MTSS1, RASSF1, FGFBP1, PAK1, GPX4, PRIMA1, BIRC8, S100A9, DMD, BCL2, EPCAM, NDRG2, SIRT3, PIF1, TBX3, PDX1, ETFB, CD79A, SOX2,
HAGH, FBLN2, SERPINI1, STIM1, KLF5, EMB, CHFR, KIF1A, MOS, PRDX3, FEN1, SIRT1, DYRK1A, MDK, SFN, PKD1, PZP, UBXN4, SOD1, NPM1, EZH2, SERPINE2, DAB2, CCR2, HNRNPK,
ID4, CCND2, PDPK2P, IL22, TAC1, RARA, DLGAP5, HOXA3, KAT2A, MAP3K1, XRCC2, GHRL, MRC2, MMP1, SOCS3, SLC9A1, WNT9A, NFE2L2, PPP2R2A, RAF1, HAS3, SERPINC1, NTSR1, CCR3, KRAS,
CTNNB1, CCNG1, NOTCH2, LGALS1, TIMP2, KLF6, MYOCD, BECN1, SIX1, CEBPD, PDGFC, CTCF, MYBL2, INSIG1, CNR1, SDC4, SUZ12, TLX1, VEGFA, POMC, DDR1, KNG1, BEST1, HIRA, RPL22L1,
ACADL, JUN, TOE1, LSP1, ANGPTL4, HPX, RPSA, LAMA1, GATA4, MAPT, PALLD, C4B, HOMER1, LPP, MCRS1, GRIN1, FBN1, CFLAR, CLDN3, TGM2, ADCYAP1, TLR6
